U6 snRNA 3'-end binding
Rattus norvegicus, Gene Ontology annotations

Binding to a U6 small nuclear RNA (U6 snRNA) at the 3' end.

Identifier: GO:0030629
Synonyms: U6 snRNA 3' end binding
Parent terms: is a U6 snRNA binding
Aspect: molecular function
Evidence codes: IEA electronic annotation; ISO sequence orthology

Genes annotated directly (2):
- Mettl16 (methyltransferase 16, RNA N6-adenosine): enables, IEA; ISO
- Lsm3 (LSM3 homolog, U6 small nuclear RNA and mRNA degradation associated): enables, IEA; ISO
